cryptorchidism
Homo sapiens, Harmonizome dataset HPO Gene-Disease Associations

Cryptorchidism (derived from the Greek κρυπτός, kryptos, meaning hidden and ὄρχις, orchis, meaning testicle) is the absence of one or both testes from the scrotum. It is the most common birth defect regarding male genitalia. In unique cases, cryptorchidism can develop later in life, often as late as young adulthood. About 3% of full-term and 30% of premature infant boys are born with at least one undescended testis. However, about 80% of cryptorchid testes descend by the first year of life (the majority within three months), making the true incidence of cryptorchidism around 1% overall. Cryptorchidism is distinct from monorchism the condition of having only one testicle. (Experimental Factor Ontology, EFO_0004562)

Link: http://compbio.charite.de/hpoweb/showterm?id=HP:0000028
Set type: phenotype
Association: gene-phenotype associations by mapping disease genes to disease phenotypes
Measurement: association by data aggregation

Genes (379):
A2ML1 ABCD3 ABCD4 ACTA2 ACTB ACTG2 AKR1C2 ALX4 AMH AMHR2 ANK1 ANKRD11 ANOS1 AP1S2 AR ARID1A ARID1B ARL6 ARNT2 ARVCF ARX ATPAF2 ATR ATRX B3GALNT2
B3GALT6 B3GLCT B3GNT1 B4GALT7 B9D1 B9D2 BAZ1B BBIP1 BBS1 BBS10 BBS12 BBS2 BBS4 BBS5 BBS7 BBS9 BCOR BDNF BLM BMP4 BRAF BRCA2 BRIP1 BRWD3 BUB1B
CC2D2A CCBE1 CD96 CDC6 CDKN1C CDT1 CEP290 CHD7 CHL1 CHRM3 CHRNA1 CHRND CHRNG CHST14 CILK1 CITED2 CLIP2 CLP1 CNTN4 COL3A1 COL4A1 COLEC11 COMT CPLANE1 CRBN
CREBBP CRPPA CTCF CUL4B DHCR7 DHODH DIS3L2 DKC1 DLL3 DMPK DNAJC19 DOK7 DPAGT1 DUSP6 DYNC2I2 EFNB1 EHMT1 ELN EMG1 EPHX1 ERCC4 ERCC6 ERCC8 ESCO2 EVC
EVC2 EZH2 FAM111A FANCA FANCB FANCC FANCD2 FANCE FANCF FANCG FANCI FANCL FANCM FAT4 FBN1 FEZF1 FGD1 FGF17 FGF8 FGFR1 FGFR2 FGFR3 FIG4 FKRP FKTN
FLNA FLNB FLRT3 FMR1 FNBP4 FRAS1 FREM2 FTO FUZ G6PC3 GABRD GATA4 GATA5 GATA6 GDF1 GJA5 GJB2 GJB6 GK GLI2 GLI3 GP1BB GPC3 GPC4 GPC6
GRIP1 GSC GTF2I GTF2IRD1 H19 HBA1 HBA2 HDAC8 HES7 HESX1 HIRA HNF1B HOXD13 HPSE2 HRAS HS6ST1 HSD17B3 HSPG2 HYLS1 IFT27 IGF2 IL17RD INSL3 INSR IRF6
IRX5 JAG1 JAM3 KANSL1 KAT6B KCNAB2 KCNQ1OT1 KDM5C KDM6A KIF7 KISS1R KIT KMT2D KRAS LARGE1 LETM1 LFNG LHX1 LHX4 LIG4 LIMK1 LRIG2 LZTFL1 MAGEL2 MAP2K1
MAP2K2 MBD5 MBTPS2 MECP2 MED12 MEGF8 MESP2 MID1 MIPOL1 MKKS MKS1 MTM1 MYH3 NAA10 NALCN NDN NDP NELFA NF1 NFIX NIPBL NKX2-5 NOTCH2 NPHP1 NR0B1
NRAS NSD1 NSD2 NSMF NSUN2 OCRL OFD1 OPHN1 ORC1 ORC4 ORC6 OTX2 PALB2 PAX6 PDE4D PDE6D PEX1 PEX10 PEX11B PEX12 PEX13 PEX14 PEX16 PEX19 PEX2
PEX26 PEX3 PEX5 PEX6 PHF6 PHF8 PHGDH PIEZO2 POLA1 POLD1 POLR1C POLR1D POMGNT1 POMGNT2 POMK POMT1 POMT2 POR PORCN PRDM16 PRKAR1A PROK2 PROKR2 PTCH1 PTDSS1
PTPN11 PYCR1 RAB18 RAB23 RAB3GAP1 RAB3GAP2 RAB40AL RAD21 RAD51C RAF1 RAPSN RARB RBM10 RECQL4 RFC2 RIN2 RIPK4 RIT1 RNU4ATAC ROR2 RPGRIP1 RPGRIP1L RXFP2 RXYLT1 SALL1
SDCCAG8 SEC23A SEMA3A SEMA3E SETBP1 SETD5 SHOC2 SIX6 SKI SLC19A2 SLC26A2 SLC35D1 SLX4 SMAD4 SMARCA2 SMARCA4 SMARCB1 SMARCE1 SMC1A SMC3 SMOC1 SMS SNRPN SNX3 SOS1
SOX10 SOX11 SOX2 SOX3 SOX9 SPRY4 SRCAP SRD5A2 SRY STAC3 STK11 STRA6 STS STT3B TACR3 TBC1D20 TBCE TBL2 TBX1 TBX22 TBX3 TCF4 TCOF1 TCTN2 TCTN3
TFAP2A TINF2 TMEM216 TMEM231 TMEM67 TMEM70 TP63 TPM2 TRIM32 TSPYL1 TTC8 TWIST1 UBA1 UBR1 UFD1 UQCC2 VANGL1 VPS13B WDPCP WDR11 WNT3 WNT5A WNT7A WT1 ZBTB16
ZBTB20 ZEB2 ZFPM2 ZSWIM6
